negative regulation of metanephric comma-shaped body morphogenesis (GO:2000007)
Mus musculus, miEAA, GO Annotations indirect mature

microRNAs (3):
mmu-miR-106b-5p mmu-miR-17-5p mmu-miR-20a-5p
